GO term: negative regulation of T cell differentiation in thymus
Species: Rattus norvegicus
Database: Gene Ontology annotations
Description: Any process that stops, prevents, or reduces the frequency, rate or extent of T cell differentiation in the thymus.
Identifier: GO:0033085
Synonyms: negative regulation of thymic T cell differentiation; negative regulation of thymocyte cell differentiation; negative regulation of thymocyte differentiation
Parent terms: is a regulation of T cell differentiation in thymus; is a negative regulation of T cell differentiation
Regulates: negatively regulates T cell differentiation in thymus
Child terms with annotated genes: negative regulation of immature T cell proliferation in thymus (5); negative regulation of positive thymic T cell selection (1)
Aspect: biological process
Evidence codes: IEA electronic annotation; IMP mutant phenotype; ISO sequence orthology

Genes annotated directly (6):
- Bmp4 (bone morphogenetic protein 4): involved in, ISO
- Foxj1 (forkhead box J1): involved in, ISO
- Ihh (Indian hedgehog signaling molecule): involved in, IEA; ISO
- Nfkbid (NFKB inhibitor delta): acts upstream of or within, ISO
- Rag2 (recombination activating 2): involved in, IMP PMID:30206106
- Zc3h8 (zinc finger CCCH type containing 8): involved in, IEA; ISO

Further genes annotated to more specific terms (4):
Erbb2, Tmem131l, Ptpn2, Cdkn2a
